# lactate metabolic process

Organism: Homo sapiens
Source: Harmonizome dataset GO Biological Process Annotations 2023
Set type: biological process
Association: gene-biological process associations from curated gene annotations
Measurement: association by literature curation

The chemical reactions and pathways involving lactate, the anion of lactic acid. (Gene Ontology, GO_0006089)

Genes (8):
- LDHA (lactate dehydrogenase A)
- LDHAL6A (lactate dehydrogenase A like 6A)
- LDHAL6B (lactate dehydrogenase A like 6B)
- LDHB (lactate dehydrogenase B)
- LDHC (lactate dehydrogenase C)
- LDHD (lactate dehydrogenase D)
- PARK7 (Parkinsonism associated deglycase)
- PER2 (period circadian regulator 2)

Link: http://amigo.geneontology.org/amigo/term/GO_0006089
